Organism: Mus musculus
Source: miEAA, GO Annotations indirect mature

microRNAs (2):
mmu-miR-694, mmu-miR-324-3p

microRNA set: peroxisome membrane targeting sequence binding (GO:0033328)
